synaptic vesicle cycle (GO:0099504)
Mus musculus, miEAA, GO Annotations indirect mature

microRNAs (17):
mmu-miR-495-3p, mmu-miR-344f-5p, mmu-miR-17-5p, mmu-let-7b-5p, mmu-miR-881-3p, mmu-miR-466l-5p, mmu-miR-5134-5p, mmu-miR-1930-5p, mmu-miR-31-5p, mmu-miR-1192, mmu-miR-223-3p, mmu-miR-3069-5p, mmu-miR-466i-5p, mmu-miR-466k, mmu-miR-494-3p, mmu-miR-466d-5p, mmu-miR-129-5p
